# Allergic Rhinitis

Organism: Homo sapiens
Source: Enrichr library GeDiPNet 2023
Set type: genes associated with a disease
Resource: http://gedipnet.bicnirrh.res.in/

Genes (60):
- PGM3 (phosphoglucomutase 3)
- PLCG2 (phospholipase C gamma 2)
- ACTR1A (actin related protein 1A)
- RORA (RAR related orphan receptor A)
- PVT1 (Pvt1 oncogene)
- LINC02240 (long independently transcribed non-coding RNA 2240)
- IL4R (interleukin 4 receptor)
- NFATC2 (nuclear factor of activated T cells 2)
- IL13 (interleukin 13)
- CARMIL2 (capping protein regulator and myosin 1 linker 2)
- TTC6 (tetratricopeptide repeat domain 6)
- RTF1 (RTF1 homolog, Paf1/RNA polymerase II complex component)
- FTO (FTO alpha-ketoglutarate dependent dioxygenase)
- TLR1 (toll like receptor 1)
- CLEC16A (C-type lectin domain containing 16A)
- IL18R1 (interleukin 18 receptor 1)
- SMAD3 (SMAD family member 3)
- BACH2 (BACH transcriptional regulator 2)
- COX4I2 (cytochrome c oxidase subunit 4I2)
- PLA2G7 (phospholipase A2 group VII)
- ZPBP2 (zona pellucida binding protein 2)
- ABO (ABO, alpha 1-3-N-acetylgalactosaminyltransferase and alpha 1-3-galactosyltransferase)
- FCER1G (Fc epsilon receptor Ig)
- PLCL1 (phospholipase C like 1 (inactive))
- RBFOX1 (RNA binding fox-1 homolog 1)
- IL33R (interleukin 33 receptor)
- NKAIN3 (sodium/potassium transporting ATPase interacting 3)
- COL2A1 (collagen type II alpha 1 chain)
- SLC68A1 (solute carrier family 68 member 1)
- NFKB1 (nuclear factor kappa B subunit 1)
- MS4A2 (membrane spanning 4-domains A2)
- BSND (barttin CLCNK type accessory subunit beta)
- HRH1 (histamine receptor H1)
- LPP (LIM domain containing preferred translocation partner in lipoma)
- HLA-B (major histocompatibility complex, class I, B)
- ASXL2 (ASXL transcriptional regulator 2)
- SULT1A1 (sulfotransferase family 1A member 1)
- SYCP2L (synaptonemal complex protein 2 like)
- PRDM16 (PR/SET domain 16)
- LINC02341 (long independently transcribed non-coding RNA 2341)
- DNAH11 (dynein axonemal heavy chain 11)
- ST8SIA2 (ST8 alpha-N-acetyl-neuraminide alpha-2,8-sialyltransferase 2)
- ATXN2 (ataxin 2)
- CDK2AP1 (cyclin dependent kinase 2 associated protein 1)
- LAMA3 (laminin subunit alpha 3)
- IL7R (interleukin 7 receptor)
- RAD50 (RAD50 double strand break repair protein)
- LINC00486 (long independently transcribed non-coding RNA 486)
- DYRK4 (dual specificity tyrosine phosphorylation regulated kinase 4)
- LINC00299 (long independently transcribed non-coding RNA 299)
- DCAF1 (DDB1 and CUL4 associated factor 1)
- AQP2 (aquaporin 2)
- RERE (arginine-glutamic acid dipeptide repeats)
- SIK3 (SIK family kinase 3)
- DAW1 (dynein assembly factor with WD repeats 1)
- SPPL3 (signal peptide peptidase like 3)
- JAZF1 (JAZF zinc finger 1)
- LINC01426 (long independently transcribed non-coding RNA 1426)
- SPINK5 (serine peptidase inhibitor Kazal type 5)
- ABCA1 (ATP binding cassette subfamily A member 1)
